# lower respiratory tract disease

Organism: Caenorhabditis elegans
Source: Alliance of Genome Resources disease annotations
Further genes annotated only to more specific terms: 867
Evidence codes: IEA electronic annotation

A respiratory system disease which involves the lower respiratory tract.

Associated genes (1):
- B0205.4 (L-Fucosyltransferase): implicated via orthology, IEA based on FUT2 (Hsa)

Identifier: DOID:0050161
Parent terms: is a respiratory system disease
Child terms with annotated genes: bronchial disease (520); pleural disease (41); lung disease (861)
